Organism: Rattus norvegicus
Source: Alliance of Genome Resources disease annotations
Evidence codes: IEA electronic annotation

Associated genes (1):
- Mcm5 (minichromosome maintenance complex component 5): implicated via orthology, IEA based on MCM5 (Hsa)

Disease: Meier-Gorlin syndrome 8
A Meier-Gorlin syndrome that has material basis in compound heterozygous mutation in the MCM5 gene on chromosome 22q12.
Identifier: DOID:0080255
Synonyms: MCM5-RELATED CONDITION; MGORS8
Parent terms: is a autosomal recessive disease; is a Meier-Gorlin syndrome
